HACE1 (Homo sapiens): relations recorded in curated interaction databases

HACE1 interacts with ACTC1 (BioGRID) [PMID 24614889]; ACTG1 (BioGRID) [PMID 24614889]; CASR (BioGRID) [PMID 30659265]; CCDC125 (BioGRID) [PMID 24614889]; CCNC (BioGRID) [PMID 35343092]; EIF2AK2 (BioGRID) [PMID 36038948]; EIF5A (BioGRID) [PMID 24614889]; GRWD1 (BioGRID) [PMID 29991511]; HIF1AN (IntAct/BioGRID) [PMID 26972000]; IRF7 (IntAct/BioGRID) [PMID 21903422]; KATNA1 (IntAct) [PMID 26929214]; MTDH (BioGRID) [PMID 22199357]; NEK4 (IntAct/BioGRID) [PMID 25798074]; NFE2L2 (BioGRID) [PMID 34815381]; NOXA1 (BioGRID) [PMID 23864022]; NPM1 (BioGRID) [PMID 19350571]; OPTN (IntAct/BioGRID) [PMID 25026213]; PAK1 (BioGRID) [PMID 29362425]; PLXNA2 (IntAct/HPRD) [PMID 12421765, 14681467]; PML (BioGRID) [PMID 19350571]; POTEF (BioGRID) [PMID 33961781]; RAB11A (BioGRID) [PMID 34079125]; RAB4A (IntAct/BioGRID) [PMID 21988917, 32296183]; RAC1 (IntAct/BioGRID) [PMID 22036506, 22614015, 23864022, 26343856, 28317937, 29362425 and 1 more]; RARA (BioGRID) [PMID 19350571].
HACE1 interacts with RARB (BioGRID) [PMID 19350571]; RARG (BioGRID) [PMID 19350571]; SNTG2 (BioGRID) [PMID 27404360]; SPIDR (BioGRID) [PMID 36038948]; SQSTM1 (IntAct) [PMID 25026213]; TUBB (BioGRID) [PMID 24614889]; UBA1 (IntAct) [PMID 25026213]; UBC (IntAct) [PMID 25026213]; UBE2D2 (BioGRID) [PMID 29643511]; UBE2L3 (IntAct/BioGRID) [PMID 22614015, 25026213, 26949039, 27182664, 27404360, 29643511 and 1 more]; USP2 (IntAct) [PMID 25026213]; YBX1 (BioGRID) [PMID 26343856]; ZRANB1 (BioGRID) [PMID 35944360].